Gene list: RFX5
Species: Homo sapiens
Database: Harmonizome dataset NURSA Protein-Protein Interactions
Description: regulatory factor X, 5 (influences HLA class II expression). A lack of MHC-II expression results in a severe immunodeficiency syndrome called MHC-II deficiency, or the bare lymphocyte syndrome (BLS; MIM 209920). At least 4 complementation groups have been identified in B-cell lines established from patients with BLS. The molecular defects in complementation groups B, C, and D all lead to a deficiency in RFX, a nuclear protein complex that binds to the X box of MHC-II promoters. The lack of RFX binding activity in complementation group C results from mutations in the RFX5 gene encoding the 75-kD subunit of RFX (Steimle et al., 1995). RFX5 is the fifth member of the growing family of DNA-binding proteins sharing a novel and highly characteristic DNA-binding domain called the RFX motif. Multiple alternatively spliced transcript variants have been found but the full-length natures of only two have been determined. [provided by RefSeq, Jul 2008] (NCBI Entrez Gene Database, 5993)
Link: http://www.ncbi.nlm.nih.gov/gene/5993
Set type: interacting protein
Association: protein-protein associations by co-occurrence of proteins in complexes recovered using IP-MS
Measurement: protein complex by immuno-precipitation followed by mass spectrometry

Genes (6):
- RFXAP (regulatory factor X associated protein)
- RFXANK (regulatory factor X associated ankyrin containing protein)
- RFX7 (regulatory factor X7)
- CLPP (caseinolytic mitochondrial matrix peptidase proteolytic subunit)
- NF1 (neurofibromin 1)
- RABEP2 (rabaptin, RAB GTPase binding effector protein 2)
